Papaver bracteatum: curated Gene Ontology annotations
Source: UniProt-GOA
Evidence codes: EXP inferred from experiment

salutaridine reductase (NADPH) activity (molecular function, GO:0047037)
- SALR (Salutaridine reductase): enables, EXP PMID:19648114; enables, EXP PMID:17337529
